Organism: Schizosaccharomyces pombe
Source: PomBase single-locus phenotype annotations

Genes whose perturbation gives this phenotype (1):
- klp2: klp2-motor (partial_amino_acid_deletion, Not assayed or wild type, Western blot assay) PMID:19430466

Phenotype: decreased microtubule binding
A molecular function phenotype in which the binding of a protein to one or more microtubules occurs to a lower extent than normal. The affected protein may be encoded by the mutated gene, or by a different gene.
Identifier: FYPO:0006342
Synonyms: reduced microtubule binding
Parent terms: is a abnormal microtubule binding
